# MP_ABNORMAL_BONY_LABYRINTH

Organism: Mus musculus
Source: MSigDB 2026.2.Mm, Mammalian Phenotype Ontology

any structural anomaly in the series of cavities (cochlea, vestibule, and semicircular canals) contained within the otic capsule of the petrous portion of the temporal bone; the bony labyrinth is filled with perilymph, in which the delicate, endolymph-filled membranous labyrinth is suspended

Members (12):
Pax3, S1pr2, Igf1r, Chd7, Lama2, Pou3f4, Tub, Lmx1a, Ift56, Tnfrsf11b, Tbx10, Mafb

Exact source: MP:0004289
